# linoleic acid metabolic process

Organism: Bos taurus
Source: Gene Ontology annotations
Aspect: biological process
Evidence codes: IBA biological aspect of ancestor; IEA electronic annotation; ISS sequence or structural similarity

The chemical reactions and pathways involving linoleic acid, an unsaturated omega-6 fatty acid that has the molecular formula C18H32O2.

Genes annotated directly (5):
- ALOXE3 (arachidonate lipoxygenase 3): involved in, IBA; IEA
- LOC783879 (glutathione S-transferase mu 1): involved in, IEA
- ALOX15 (arachidonate 15-lipoxygenase): involved in, ISS
- ALOX12B (arachidonate 12-lipoxygenase, 12R type): involved in, IBA; IEA
- ALOX15B (arachidonate 15-lipoxygenase type B): involved in, IBA; IEA

Identifier: GO:0043651
Synonyms: linoleic acid metabolism
Parent terms: is a long-chain fatty acid metabolic process; is a unsaturated fatty acid metabolic process; is a olefinic compound metabolic process
